microRNA set: RP5-1198O20.4
Species: Homo sapiens
Database: miEAA, NPInter mature

microRNAs (1):
- hsa-miR-106a-3p
